# GO0005874 microtubule

Organism: Rattus norvegicus
Source: miEAA, miRWalk GO mature

microRNAs (7):
rno-miR-1-3p, rno-miR-140-3p, rno-miR-206-3p, rno-miR-221-3p, rno-miR-222-3p, rno-miR-26a-5p, rno-miR-290
